# glycoside catabolic process

Organism: Arabidopsis thaliana
Source: Gene Ontology annotations
Aspect: biological process
Evidence codes: IBA biological aspect of ancestor; IDA direct assay

The chemical reactions and pathways resulting in the breakdown of glycosides, compounds in which a glycosyl group is substituted into a hydroxyl, thiol or selenol group in another compound.

Genes annotated directly (2):
- MES5 (methyl esterase 5): acts upstream of or within, IDA PMID:21439333
- FUC1 (alpha-L-fucosidase 1): involved in, IBA

Identifier: GO:0016139
Synonyms: glycoside breakdown; glycoside catabolism; glycoside degradation; O-glycoside breakdown; O-glycoside catabolic process; O-glycoside catabolism
Parent terms: is a glycoside metabolic process; is a glycosyl compound catabolic process
